Organism: Danio rerio
Source: Alliance of Genome Resources disease annotations
Evidence codes: IEA electronic annotation

Associated genes (2):
- nectin1a (nectin cell adhesion molecule 1a): implicated via orthology, IEA based on NECTIN1 (Hsa), Nectin1 (Mmu)
- nectin1b (nectin cell adhesion molecule 1b): implicated via orthology, IEA based on NECTIN1 (Hsa), Nectin1 (Mmu)

Disease: cleft lip-palate-ectodermal dysplasia syndrome
A syndrome characterized by cleft lip, cleft palate, hypodontia, anodontia, microdontia, syndactyly, palmoplantar hyperkeratosis, onychodysplasia, and sparse hair that has material basis in homozygous mutation in the NECTIN1 gene on chromosome 11q23.
Identifier: DOID:0060773
Synonyms: autosomal recessive ectodermal dysplasia; Bustos Simosa Pinto Cisternas syndrome; cleft lip/palate-syndactyly-pili torti syndrome; CLPED1; Ectodermal dysplasia, cleft lip and palate, mental retardation, and syndactyly; Ectodermal dysplasia Margarita island type
Parent terms: is a autosomal recessive disease; is a orofacial cleft 7; is a intellectual disability; is a syndactyly; is a ectodermal dysplasia; is a syndrome
